germ cell
Homo sapiens, Harmonizome dataset TISSUES Curated Tissue Protein Expression Evidence Scores

1. A gamete (as an egg or sperm cell) or one of its antecedent cells. 2. A mature male or female germ cell usually possessing a haploid chromosome set and capable of initiating formation of a new diploid individual by fusion with a gamete of the opposite sex. (BRENDA Tissue and Enzyme Source Ontology, BTO_0000535)

Set type: tissue
Association: protein-tissue associations by integrating evidence from manual literature curation
Measurement: association by literature curation

Genes (32):
HOXD1, SPATA6, CCIN, H3C12, H3C4, COL28A1, H3C6, H3C1, ESX1, DEFB123, PRM2, H3C10, SPACA3, WARS1, IZUMO4, UBE2D2, XPA, ODF1, UBE2I, CD46, ATP1B1, H3C2, AKAP3, H3C3, H3C8,
OR7A10, H3C7, OR7A5, H3C11, AKAP4, DNAI1, EXO1
